GO term: mRNA stabilization
Species: Aspergillus nidulans FGSC A4
Database: Gene Ontology annotations
Description: Prevention of degradation of mRNA molecules. In the absence of compensating changes in other processes, the slowing of mRNA degradation can result in an overall increase in the population of active mRNA molecules.
Identifier: GO:0048255
Parent terms: is a regulation of mRNA stability; is a RNA stabilization; is a negative regulation of mRNA catabolic process
Child terms with annotated genes: 3'-UTR-mediated mRNA stabilization (1)
Aspect: biological process
Evidence codes: IBA biological aspect of ancestor; IMP mutant phenotype

Genes annotated directly (2):
- ANIA_06695 (protein nmdA): acts upstream of or within, IMP PMID:16963627
- atp25: involved in, IBA

Further genes annotated to more specific terms (1):
ANIA_04546
